GO term: acute-phase response
Species: Mus musculus
Database: Gene Ontology annotations
Description: An acute inflammatory response that involves non-antibody proteins whose concentrations in the plasma increase in response to infection or injury of homeothermic animals.
Identifier: GO:0006953
Parent terms: is a acute inflammatory response
Child terms with annotated genes: fever generation (3)
Aspect: biological process
Evidence codes: IBA biological aspect of ancestor; IEA electronic annotation; IEP expression pattern; IMP mutant phenotype; ISO sequence orthology; ISS sequence or structural similarity

Genes annotated directly (4):
- Ahsg (alpha-2-HS-glycoprotein): involved in, ISS; IBA; ISO
- Lbp (lipopolysaccharide binding protein): involved in, IMP PMID:12932360; IBA; IEA
- Plscr1 (phospholipid scramblase 1): involved in, IEP PMID:17590392
- Sigirr (single immunoglobulin and toll-interleukin 1 receptor (TIR) domain): involved in, IMP PMID:12925853

Genes annotated directly: involved in, ISO (4):
Ins2, Il1rn, Ins1, Stat5b

Genes annotated directly: involved in, IBA (4):
Apcs Crp Mptx1 Mptx2

Genes annotated directly: involved in, IEA (4):
- Ass1 (argininosuccinate synthetase 1)
- Lcn2 (lipocalin 2)
- Tfrc (transferrin receptor)
- Epo (erythropoietin)

Further genes annotated to more specific terms (2):
- Ptger3 (prostaglandin E receptor 3 (subtype EP3))
- Trpv1 (transient receptor potential cation channel, subfamily V, member 1)
